Gene list: carbohydrate transport (GO:0008643)
Species: Caenorhabditis elegans
Database: WormEnrichr library GO Biological Process AutoRIF
Set type: genes linked to the term through PubMed papers that mention both

Genes (24):
acc-1, age-1, clk-1, daf-12, daf-16, daf-18, dyn-1, eat-2, fasn-1, fbl-1, gale-1, hsp-16.1, let-2, maf-1, mafr-1, mev-1, mig-17, mig-18, oct-1, oct-2, pod-2, samt-1, sir-2.1, skn-1
